Gene set: Paranoia
Species: Homo sapiens
Database: Harmonizome dataset DisGeNET Gene-Disease Associations
Description: A persecutory delusion of supposed hostility of others. (Human Phenotype Ontology, HP_0011999)
Link: https://www.disgenet.org/browser/0/1/0/C1456784
Set type: disease
Association: gene-disease associations curated from genetic association studies
Measurement: genetic association by data aggregation from genome-wide association and other genetic association studies

Genes (35):
AKR1C4, BDNF, CHRNA5, COMT, CPOX, CROT, DBH, DGCR2, DGCR6, DGCR8, DNAH8, ECM1, ESS2, EVL, FKBP5, HLA-A, HLA-DRB4, HSD3B2, ICE2, IMPA1, MANEA, PER1, PER2, PLA2G6, PRDM8,
RAP1GAP2, SHISAL1, SLC6A3, SNCA, TBP, TBX1, TCF4, TIMM8A, TYK2, ZNF804A
